7-(3-amino-3-carboxypropyl)-wyosine biosynthesis
Homo sapiens, HumanCyc, ConsensusPathDB

Genes (2):
- TYW1 (tRNA-yW synthesizing protein 1 homolog)
- TYW3 (tRNA-yW synthesizing protein 3 homolog)
